Organism: Mus musculus
Source: Mouse Genome Informatics, Mammalian Phenotype annotations of single-gene genotypes

Genes whose perturbation gives this phenotype (13):
- Adora1 (adenosine A1 receptor): Adora1<tm1Bbf>/Adora1<tm1Bbf> PMID:11470917
- Bsn (bassoon): Bsn<tm1Gund>/Bsn<tm1Gund> PMID:12628169
- Cnr1 (cannabinoid receptor 1): Cnr1<tm2Ltz>/Cnr1<tm2Ltz> PMID:23785142
- Pacsin1 (protein kinase C and casein kinase substrate in neurons 1): Pacsin1<tm1.1Bqu>/Pacsin1<tm1.1Bqu> PMID:21926968
- Pcdh17 (protocadherin 17): Pcdh17<tm1.1Sia>/Pcdh17<tm1.1Sia> PMID:23684785
- Pde4b (phosphodiesterase 4B, cAMP specific): Pde4b<enu1H>/Pde4b<enu1H> PMID:26272049
- Prkacb (protein kinase, cAMP dependent, catalytic, beta): Prkacb<tm1Gsm>/Prkacb<tm1Gsm> PMID:8643673
- Shank3 (SH3 and multiple ankyrin repeat domains 3): Shank3<tm1.1Pfw>/Shank3<+>
- Shisa9 (shisa family member 9): Shisa9<tm1Mony>/Shisa9<tm1Mony> PMID:29343769
- Stx1a (syntaxin 1A (brain)): Stx1a<tm1Migar>/Stx1a<+> PMID:24136198
- Syn2 (synapsin II): Syn2<tm1Pggd>/Syn2<tm1Pggd> PMID:24009558
- Trpv1 (transient receptor potential cation channel, subfamily V, member 1): Trpv1<tm1Jul>/Trpv1<tm1Jul> PMID:18341994
- Unc13a (unc-13 homolog A): Unc13a<tm4.1Bros>/Unc13a<tm4.1Bros> PMID:23770256

Phenotype: decreased synaptic depression
decrease in the duration of the reduction of effectiveness of synaptic connections between neurons and target after repetitive stimulation
Identifier: MP:0002917
Synonyms: reduced synaptic depression
Parent terms: is a abnormal synaptic depression
